# Copper sulfate

Organism: Homo sapiens
Source: DSigDB
Evidence: text mining of abstracts

Genes named with it (8):
- PLCB4 (phospholipase C beta 4): PMID 24815816, 20631178, 21854840, 23010323, 23010323, 24041990
- CYREN (cell cycle regulator of NHEJ): PMID 20407728, 24593738, 24252245, 23433797, 23645415
- MPO (myeloperoxidase): PMID 23497040, 23213292, 22370350, 20623267, 20561682
- SLC7A1 (solute carrier family 7 member 1): PMID 23509799, 22214286, 23213292, 22126037, 24315386, 21556706
- SOD1 (superoxide dismutase 1): PMID 25055694, 20406884, 23339633, 21140194, 22650008
- HBB (hemoglobin subunit beta): PMID 22988386, 21510885, 21170251, 19880173, 19880173, 21572718
- CP (ceruloplasmin): PMID 24668161, 23298529, 23298529, 21346125, 21346125
- TYR (tyrosinase): PMID 21906365, 21906365, 22370350, 20623267, 24146367, 24218185
